Organism: Homo sapiens
Source: Gene Ontology annotations
Aspect: molecular function
Evidence codes: IEA electronic annotation; IEP expression pattern; IGI genetic interaction; IMP mutant phenotype; IPI physical interaction; ISS sequence or structural similarity

Genes annotated directly (9):
- MYC (MYC proto-oncogene, bHLH transcription factor): enables, IEP PMID:8755740
- JMJD6 (jumonji domain containing 6, arginine demethylase and lysine hydroxylase): enables, IMP (has input BRD4) PMID:21555454
- STK3 (serine/threonine kinase 3): enables, IGI with SAV1 PMID:22292086
- DDIT3 (DNA damage inducible transcript 3): enables, ISS; IEA
- BICRA (BRD4 interacting chromatin remodeling complex associated protein): enables, IMP (has input BRD4) PMID:21555454
- HIF1A (hypoxia inducible factor 1 subunit alpha): enables, IPI with EP300 PMID:11063749
- NSD3 (nuclear receptor binding SET domain protein 3): enables, IMP (has input BRD4) PMID:21555454
- SAV1 (salvador family WW domain containing protein 1): enables, IGI with STK3 PMID:22292086
- MBTPS2 (membrane bound transcription factor peptidase, site 2): enables, IGI with UniProtKB:O54862 (has input ATF6) PMID:11163209

Genes annotated directly: enables, IEA (4):
ELK1, NOTCH1, PARP1, ZNF143

GO term: transcription regulator activator activity
A molecular function regulator that increases the activity of a transcription regulator via direct binding and/or post-translational modification.
Identifier: GO:0140537
Parent terms: is a molecular function activator activity
